Organism: Sus scrofa
Source: Gene Ontology annotations
Aspect: molecular function
Evidence codes: IBA biological aspect of ancestor; IEA electronic annotation

Genes annotated directly (2):
- SESN2 (sestrin 2): enables, IEA
- SRXN1: enables, IEA; IBA

GO term: sulfiredoxin activity
Catalysis of the reaction: peroxiredoxin-(S-hydroxy-S-oxocysteine) + ATP + 2 R-SH = peroxiredoxin-(S-hydroxycysteine) + ADP + phosphate + R-S-S-R.
Identifier: GO:0032542
Synonyms: peroxiredoxin-(S-hydroxy-S-oxocysteine) reductase activity; sulphiredoxin activity
Parent terms: is a antioxidant activity; is a oxidoreductase activity, acting on a sulfur group of donors
